Organism: Rattus norvegicus
Source: miEAA, miRWalk GO mature

microRNAs (1):
- rno-miR-132-3p

microRNA set: GO0005262 calcium channel activity
